increased cornea epithelium thickness
Mus musculus, Mouse Genome Informatics, Mammalian Phenotype annotations of single-gene genotypes

increase in the width or number of cell layers of the smooth stratified squamous epithelium that covers the outer surface of the cornea

Identifier: MP:0020854
Synonyms: increased corneal epithelium thickness
Parent terms: is a abnormal cornea epithelium thickness

Genes whose perturbation gives this phenotype (9):
- Dstn (destrin): Dstn<corn1>/Dstn<corn1> PMID:8603845
- Foxc1 (forkhead box C1): Foxc1<tm1Blh>/Foxc1<tm1Blh> PMID:10395790
- Krt12 (keratin 12): Krt12<tm1.1(KRT12*L132P)Arte>/Krt12<tm1.1(KRT12*L132P)Arte> PMID:26758872
- Krt4 (keratin 4): Krt4<tm1Rak>/Krt4<tm1Rak> PMID:9727004
- Nrtn (neurturin): Nrtn<tm1Jmi>/Nrtn<tm1Jmi> PMID:14507865
- Pitx2 (paired-like homeodomain transcription factor 2): Pitx2<tm2Sac>/Pitx2<tm2Sac> PMID:10498698
- Pltp (phospholipid transfer protein): Pltp<tm1Jia>/Pltp<tm1Jia> PMID:21514421
- Ppip5k2 (diphosphoinositol pentakisphosphate kinase 2): Ppip5k2<tm1b(EUCOMM)Wtsi>/Ppip5k2<tm1b(EUCOMM)Wtsi> PMID:38869368; Ppip5k2<tm1b(EUCOMM)Wtsi>/Ppip5k2<+> PMID:38869368; Ppip5k2<em1Yul>/Ppip5k2<em1Yul> PMID:38869368; 3 more
- Slc4a11 (solute carrier family 4, sodium bicarbonate transporter-like, member 11): Slc4a11<tm1Boet>/Slc4a11<tm1Boet> PMID:20185830
